Organism: Canis lupus familiaris
Source: Gene Ontology annotations
Aspect: biological process
Evidence codes: IBA biological aspect of ancestor; IEA electronic annotation

Genes annotated directly (5):
- PES1 (pescadillo ribosomal biogenesis factor 1): involved in, IEA
- BOP1 (BOP1 ribosomal biogenesis factor): involved in, IEA
- FTSJ3 (FtsJ RNA 2'-O-methyltransferase 3): involved in, IBA; IEA
- URB1 (URB1 ribosome biogenesis homolog): involved in, IBA; IEA
- WDR12 (WD repeat domain 12): involved in, IBA; IEA

Genes annotated directly: involved in, IBA (5):
A0A8I3MS79, A0A8I3N7K4, LOC102151399, RPF1, RRP15

Further genes annotated to more specific terms (31):
A0A8I3NR01, A0A8I3NSI9, A0A8I3P6U7, A0A8I3Q8U4, A0A8I3Q8V1, A0A8I3S3E7, A0A8I3S4W9, ABT1, ERI1, ERI2, EXOSC1, EXOSC10, EXOSC2, EXOSC3, EXOSC7, EXOSC8, EXOSC9, FCF1, KRI1, LOC100856611, LOC119866623, LOC119867648, LOC119876347, NOL9, NOP9,
POP1, RCL1, RPP40, RPS21, RRP9, RRS1

GO term: maturation of 5.8S rRNA from tricistronic rRNA transcript (SSU-rRNA, 5.8S rRNA, LSU-rRNA)
Any process involved in the maturation of an rRNA molecule originally produced as part of a tricistronic rRNA transcript that contained the Small SubUnit (SSU) rRNA, the 5.8S rRNA, and the Large SubUnit (LSU) rRNA, in that order, from 5' to 3' along the primary transcript.
Identifier: GO:0000466
Parent terms: is a maturation of 5.8S rRNA
Child terms with annotated genes: endonucleolytic cleavage in ITS1 to separate SSU-rRNA from 5.8S rRNA and LSU-rRNA from tricistronic rRNA transcript (SSU-rRNA, 5.8S rRNA, LSU-rRNA) (16); cleavage in ITS2 between 5.8S rRNA and LSU-rRNA of tricistronic rRNA transcript (SSU-rRNA, 5.8S rRNA, LSU-rRNA) (7); exonucleolytic trimming to generate mature 3'-end of 5.8S rRNA from tricistronic rRNA transcript (SSU-rRNA, 5.8S rRNA, LSU-rRNA) (9)
